# mle (maleless)

Organism: Drosophila melanogaster
Source: TFLink, small- and large-scale evidence

Targets (215):
4E-T, ABCD, Alg-2, AMPKalpha, anne, AnxB9, AP-1-2beta, Arl4, Asator, ATbp, bbx, bcn92, ben, brv3, BthD, cac, cactin, Caf1-180, Caf1-180-RB, CG10260-RB, CG10959, CG11178, CG11360, CG11398, CG12112,
CG12236, CG13369, CG13762-RB, CG14122, CG14212-RA, CG14227, CG14787, CG14805, CG14817, CG15211, CG15221, CG15247, CG15247-RA, CG15432, CG15445, CG15744-RA, CG15747, CG15767, CG15780, CG1622, CG17454-RA, CG17490, CG17494-RB, CG17600, CG1764,
CG17883, CG1801, CG1943, CG1998, CG2120, CG2256, CG2533, CG2712, CG31998, CG31998-RA, CG32016-RC, CG32573, CG32573-RA, CG32767, CG32767-RB, CG32801, CG32816, CG33177, CG40451-RA, CG41128, CG42512, CG45089, CG7024, CG8142, CG8939,
CG9114, CG9784, CG9902, Chc, Coa7, Cortactin, cta, cv, Cyp4ae1, Dbct, Diap1, Dmtn, dod, Dredd, dwg, eIF2alpha, eIF2Bepsilon, EndoGI, Ephrin, fliI, g, Gbeta13F, GCS2alpha, Gmap, gpp,
gw, HDAC6, HDAC6-RB, hep, HERC2, HIP, HIP-R, His1:CG33864, htk, Ing3, jog-RB, Lamtor5, lic, lva, Maf1, Mbs, Mbs-RA, MED21, mei-P26, Mfe2, MFS10, mIF2, mldr, Mrgn1, mus101,
mus101-RA, ND-49, ND-AGGG, ND-MNLL, Ndc80, nej, Nemp, Nepl8, Nipped-A, nod, Ntf-2, Nup205, Ocrl, Ogg1, orion, p115, Paics, pan, Parp1, Pfrx, Pfrx-RA, PGAP1, ph-d, ph-d-RB, Pi4KIIIalpha,
pico, PlexB, Pomp, Pp2B-14D, PP2C, Pp4-19C, PRL-1, r, Rab21, Rab21-RC, Reg-2, Remo, Rexo5, RhoGAP16F, ric8a, Roc1a, RpL10, RpL21, RpL5, RpL7A, RpS15Aa, RpS3A, Rpt4, Rpt4-RA, Rpt6,
rudhira, S6KL, Septin1, Set2, Sfp24F, shop, Sik2, sl, Slmap, Smyd3, Spf30, Spf45, su(sable), su(w[a]), sw, sws, Syx16, Tango5, Tao, Tim17b, Top3beta, Trf4-1, ttm50, tty, Ubi-p5E,
Ubqn, Ucp4A, unc, UQCR-14, Usp2, Vps11, vtd, vtd-RA, wap, wapl, waw, wgn, wuho, xmas, zpg
